microRNA set: mir-678
Species: Rattus norvegicus
Database: miEAA, miRBase Family precursor

microRNAs (1):
- rno-mir-678
